multiple myeloma
Saccharomyces cerevisiae S288C, Alliance of Genome Resources disease annotations

A myeloid neoplasm that is located in the plasma cells in bone marrow.

Identifier: DOID:9538
Synonyms: Kahler disease; multiple myelomas; myeloma; myelomatosis; plasma cell myeloma; plasma cell myelomas
Parent terms: is a lymphoproliferative syndrome; is a myeloid neoplasm; is a vascular hemostatic disease; is a plasma cell neoplasm; is a Paraproteinemias
Child terms with annotated genes: plasma cell leukemia (1)
Evidence codes: IEA electronic annotation; IMP mutant phenotype; ISS sequence or structural similarity

Associated genes (27):
- ADP1 (putative ATP-dependent permease ADP1): implicated via orthology, IEA based on ABCG2 (Hsa)
- CDC21 (thymidylate synthase): implicated via orthology, IEA based on TYMS (Hsa)
- CTS2 (putative chitinase): marker via orthology, IEA based on CHI3L1 (Hsa)
- DIS3 (exosome catalytic subunit DIS3): implicated, IMP PMID:30724665; ISS based on DIS3 (Hsa) PMID:30724665 | implicated via orthology, IEA based on Dis3 (Dme)
- DNL4 (DNA ligase (ATP) DNL4): implicated via orthology, IEA based on LIG4 (Hsa)
- EMI2 (putative glucokinase): implicated via orthology, IEA based on HK1 (Hsa)
- EST2 (telomerase reverse transcriptase): marker via orthology, IEA based on TERT (Hsa)
- FRE7 (putative ferric-chelate reductase): marker via orthology, IEA based on NOX1 (Hsa)
- GLK1 (glucokinase): implicated via orthology, IEA based on HK1 (Hsa)
- GTT2 (glutathione transferase GTT2): implicated via orthology, IEA based on GSTT1 (Hsa)
- HXK1 (hexokinase 1): implicated via orthology, IEA based on HK1 (Hsa)
- HXK2 (hexokinase 2): implicated via orthology, IEA based on HK1 (Hsa)
- MET12 (methylenetetrahydrofolate reductase (NAD(P)H) MET12): implicated via orthology, IEA based on MTHFR (Hsa)
- MET13 (methylenetetrahydrofolate reductase (NAD(P)H) MET13): implicated via orthology, IEA based on MTHFR (Hsa)
- MHT1 (S-adenosylmethionine-homocysteine S-methyltransferase MHT1): implicated via orthology, IEA based on MTR (Hsa)
- MRL1 (Mrl1p): marker via orthology, IEA based on IGF2R (Hsa)
- MSN5 (karyopherin MSN5): implicated via orthology, IEA based on XPO5 (Hsa)
- NGK1 (hexokinase): implicated via orthology, IEA based on HK1 (Hsa)
- NUP2 (nucleoporin NUP2): marker via orthology, IEA based on RANBP2 (Hsa)
- RAD10 (DNA repair protein RAD10): implicated via orthology, IEA based on ERCC1 (Hsa)
- RAD3 (TFIIH/NER complex ATP-dependent 5'-3' DNA helicase subunit RAD3): implicated via orthology, IEA based on ERCC2 (Hsa)
- RAD57 (putative DNA-dependent ATPase RAD57): implicated via orthology, IEA based on XRCC3 (Hsa)
- RRP4 (exosome non-catalytic core subunit RRP4): implicated, IMP PMID:36861343; ISS based on EXOSC2 (Hsa) PMID:36861343
- SOD2 (superoxide dismutase SOD2): implicated via orthology, IEA based on SOD2 (Hsa)
- TRE2 (putative zinc metalloprotease): implicated via orthology, IEA based on TFRC (Hsa)
- VPS70 (putative zinc metalloprotease): implicated via orthology, IEA based on TFRC (Hsa)
- YKU80 (ATP-dependent DNA helicase YKU80): implicated via orthology, IEA based on XRCC5 (Hsa)
